TG(24:1(15Z)/24:1(15Z)/22:2(13Z,16Z))
Homo sapiens, Harmonizome dataset HMDB Metabolites of Enzymes

Link: http://www.hmdb.ca/metabolites/HMDB52147
Set type: metabolite
Association: protein-metabolite associations by manual literature curation
Measurement: association by literature curation

Genes (34):
LIPF, LIPE, CPT1A, CEL, PNPLA4, MTTP, MOGAT3, MOGAT2, PNLIPRP1, CES1, APOA1, APOA5, PLB1, APOE, APOA4, APOB, CPT1B, MGLL, P4HB, CD36, MOGAT1, CPT2, PNLIP, PNLIPRP2, PNPLA3,
LIPG, LIPC, SLC27A1, DGAT1, LPL, APOC3, LIPA, DGAT2, CETP
